FEZF2+ ASGR2+ Layer 3-5 Glutamatergic Neuron CL0000679
Homo sapiens, Enrichr library Azimuth Cell Types 2021

Set type: marker genes of a cell type
Resource: https://azimuth.hubmapconsortium.org/

Genes (10):
ASGR2, ERG, FEZF2, GFRA1, LINC00922, LINGO2, OR51E2, RASAL2, SEMA6D, SORCS1
